Gene list: SELENIUM
Species: Homo sapiens
Database: Harmonizome dataset DGIdb Drug Targets 2026
Link: https://dgidb.org/results?searchType=drug&searchTerms=SELENIUM
Set type: drug
Association: protein-drug associations by data aggregation and curation
Measurement: association by data aggregation

Genes (17):
OGG1, MT1H, HMOX1, GJA1, GAPDH, SLC2A1, GSR, ADA, DNMT1, FASN, KLK3, ALOX5, BCL2, MAPK3, IL6, PRL, PIK3CG
